Curated Gene Ontology annotations of one organism
Evidence codes: ISS sequence or structural similarity

cytoplasm (cellular component, GO:0005737)
- RPL5 (Large ribosomal subunit protein uL18): located in, ISS

nucleus (cellular component, GO:0005634)
- RPL5: located in, ISS
- PCNA (DNA sliding clamp PCNA): located in, ISS

ATP hydrolysis activity (molecular function, GO:0016887)
- TB12 (Actin, muscle): enables, ISS
- P26198 (Actin, muscle): enables, ISS

Organism: Styela clava
